# KLF1 (KLF transcription factor 1) (part 1 of 4)

Organism: Homo sapiens
Source: TFLink, small- and large-scale evidence

Targets (11409):
FAM168B, LACTB, METTL13, TST, PMM1, BET1, TLR5, DENND4A, LAMTOR5, SGPL1, FAM234A, DFFA, RPS10, MCM10, SMIM30, LRRC46, CNIH4, OAT, CDK4, TMC4, ILRUN, PUF60, TCEANC2, PDZK1IP1, SIRAL2,
LURAP1, SLC2A1, KLHL26, DCAF17, FIMP1, PSMD11, SLC38A10, MGAT2, PRIM2, OCC1, LIMS2, NVL, FRA10AC1, ALKAL2, PPP1R3D, HDDC2, SLC35G1, ZNF318, C16orf95, NUDCD2, MLC1, RPLP0, GZF1, LAP3, MT-ND5,
AKT1, NKG7, SNCA, FAM78A, CNOT4, AZIN2, GBX1, YPEL5, ACAP2, ZFYVE1, ZNF461, NUBP2, CCDC186, ICAM5, CHD9, PTPN11, PRELID3A, IPO11, CPAMD8, WNT9B, FLCN, ATXN7L3B, CSKMT, HOXB5, FAM241B,
JADE1, TMEM126A, FAM81A, PHB2, PNPLA7, KCTD6, USP9X, HIP1, DNASE2, ELL3, GSKIP, EP400, CD59, EPB41L4A, FXYD3, RBM5, SIM1, ZNF596, FAM133B, TRIM37, YES1, NEDD4L, LDAF1, NUP160, HIVEP2,
PTCD2, GXYLT1, CBR1, CACNA1H, HELZ2, CALR, SLC25A13, TMED1, RIDA, ECE1, CCSER1, TBC1D32, PPP2CB, HCN3, CDIN1, RRM2, PLEKHG3, TTLL7, SMG5, ATAD5, EMG1, YPEL3, SLC17A9, NDUFB10, DNTTIP2,
MNMIP1, LTBP4, PEX14, OSBPL5, CCSER2, TRAV1-2, IL4R, TIPRL, PLEKHG4B, NUP210, CRYBG2, KRTDAP, TOLLIP, NIPSNAP2, BAIAP2L2, PEAK3, ZNF227, TADA2B, WDR46, IL17RC, ETV4, YARS2, MYZAP, ELOC, EBP,
E2F4, ZNF792, GRID2IP, DHPS, FBXO34, CABP2, ANKRA2, GFM2, RWDD3, BRIX1, TBX2, DYNLT1, SLC34A3, CHL1, IGLJ1, C5AR2, COPS4, IER5L, RPP30, SLC8B1, RPP38, TMEM216, SRRM2, HYPK, MCTP2,
PIERCE2, BLOC1S4, HOMEZ, EXOSC7, RSPH14, ZC3H14, LSM12, IL11RA, CELF3, ANXA2, ZC3H3, PML, CDC16, ATP5MK, HIRIP3, BMP7, ZNF791, KIAA1143, SORBS3, CDC40, TMEM198, POP4, AKAP10, STK36, LRRC10B,
SETX, ZC3H15, OXCT1, ORC5, FGF18, CHSY3, SNX20, MYO9A, ZNF627, MFN2, DENND5A, CCDC122, UFSP2, TRIM27, ACCS, SEPTIN6, TMPRSS4, SLC44A1, ANKRD46, MAP4K5, ADPRHL1, CENPI, EBAG9, LCK, ZYG11A,
NR1D2, NDUFV1, FCGRT, PPP1R35, LYSMD3, IAH1, CFAP46, PWWP3A, PSMD13, TRIP12, ELAPOR1, TMEM208, LAMTOR4, ZBTB11, PIAS1, SZT2, PTPRA, CGREF1, ALDH3A2, PASK, ZBTB44, LUC7L, MUC4, TAOK1, ZNF649,
CHD6, S100A6, GSK3A, EMP2, FHIT, NUS1, SORBS1, DOCK9, CPPED1, CCP110, FAM204A, KIFC2, CREB3L2, XKR6, OXR1, KBTBD3, FGFR1, COMT, HERC4, ACTR5, NDC80, RANGAP1, ASH1L, FOXO1, PKP2,
PPM1B, TIMM10B, SLC4A1AP, TMEM250, SDR39U1, ACVR2A, TSPYL1, LDLRAP1, ORC6, UVRAG, HSD17B10, KCNH4, LSM14A, CACYBP, ZDHHC7, FAM174B, SENP3, ZMYM1, TUBA1A, ELN, ELP6, CABLES1, PJA1, TYW3, SLC4A7,
SSTR3, FLT3LG, ZNF26, UBE2G1, AMBRA1, CHRNB4, VCPIP1, NFXL1, RNASEL, SLC29A2, MATR3, MAP3K20, RAD54L2, SMAP1, COQ3, ALKBH8, MCPH1, RFNG, ZNF677, LONRF1, HOXC11, DNAI4, CILP, AS3MT, SACK1A,
AP4E1, IGBP1, DTX1, DPYSL2, SSB, TYMS, LRRC8A, MYADM, IFITM2, GALNT16, BTG2, WDR90, DCTN2, EIF5B, SLC35E1, RAB1B, SMARCAL1, SOX8, HNRNPA0, CFAP144, SNAI1, GIN1, PIERCE1, CYP4V2, CDKN1B,
DNAJC19, GALNT9, UBAC2, SDC3, RPS6KA5, CPNE3, PPFIBP1, SNX33, FDX1, NDUFA7, DYNLT2B, ALPG, PRR5, RAB2B, AKIP1, LIPE, RPS8, KRTAP10-5, LRP4, DBNDD1, MAGOH, INTS6L, TOR1B, DESI2, PRICKLE4,
POMK, TSSC4, TREML2, METTL16, BMPR2, PRPF6, SSR2, SF3B6, ABHD11, ADGRA3, PRIMA1, SNU13, CA13, RNF8, AREG, YME1L1, GPAT4, SCNM1, MVP, ZNF33B, IFRD2, PRUNE2, ZNF512, MCF2L, PDIA2,
TNKS, MARCHF7, RGP1, GPBP1L1, SPSB2, GOSR2, UBR3, UBE2E1, DDX31, SNX25, MED20, KAT14, PSMF1, UBE2G2, KIF12, DAAM1, ILF3, TASP1, NHP2, CHD2, AGAP3, KATNAL2, GRPEL2, PDS5B, GATAD2A,
MAP3K10, RPN2, MGLL, RIOK1, MTPN, DLX2, ATP5MF-PTCD1, DCUN1D2, CDR2, NSL1, PCSK1, SLC20A1, TNXB, UFSP1, PHF21A, PRR12, TBCC, ABAT, FMR1, TPM3, ART5, UIMC1, RPS9, ADRM1, UBE2Z,
LOC400499, PROK2, ZNF77, SNRNP27, PAOX, ATF7IP, PLEKHH2, SHOC2, RRAS2, RASSF8, PHB1, SEC23B, PDE12, KDM6A, GFOD1, OSM, NOP16, FBXO25, ELF2, BLTP3A, CPSF6, RNF13, FAM91A1, UTP18, UBL3,
TSNAXIP1, KCTD17, TMEM218, QTRT2, GNAS, ATP5F1D, XXYLT1, BOLA1, CUL2, CENPS, TARS2, ZNF354C, ESYT1, RNF19B, SEC24A, SLC11A2, DNAH11, AGO1, PPM1L, PHF10, JAGN1, RASGEF1C, FXR1, AURKAIP1, SIK2,
FAM76A, CTDNEP1, ALDH7A1, CKB, RPS6KA4, DDX21, ORMDL3, NRARP, GCLM, PAAF1, THRAP3, RTL8A, YY1, PWWP2A, PPDPF, ENC1, ANP32A, RASL11A, ABTB3, EXOC7, ZFP69B, SP2, TSACC, MRPS27, HDAC6,
HYCC1, VMA21, IRF2, HMSD, EED, ZFTA, ARHGAP9, MED25, GPHN, TRIM41, TCF4, BRD4, EEF1A1, VCF1, STK32A, ABRAXAS2, LYRM4, RMC1, CCDC188, FAIM, EFHD2, TSHZ1, FNDC3B, NDUFA8, SUPT6H,
NDUFS3, SIGLEC9, ACAD10, LDB1, C4orf33, TTLL6, PARD6A, RNF215, RSBN1, TMX4, ZHX1-C8orf76, PAPSS1, SCN9A, PEX11A, CENPO, ERGIC2, INSR, NDUFA5, RNASEH2C, NUSAP1, HOXD10, RBM19, GPR137, TMOD2, SS18L2,
EPAS1, CWC25, RAB5IF, LRWD1, LMO4, CMC2, PRNP, HAUS2, ST8SIA4, SYT6, KCNJ4, DOCK11, DCLRE1C, NFU1, ZNF696, PRR7, MST1R, MCOLN1, DEPDC5, GMFB, CCDC102B, YPEL1, SPRED2, MSH2, GPR161,
SKP1, SLC35G2, SRSF6, AVPI1, PHLDA2, GPER1, C12orf76, SLC2A9, DGKZ, LIMA1, AVPR2, HDAC4, DNMT1, SAMD14, HSBP1L1, MAGIX, PLEKHA3, ZRSR2, MYBPHL, NDUFAF5, ARL14EP, GFPT2, PBX2, DNAJB8, STX3,
TAF8, ZPR1, UHRF1, LRRC74A, WNT11, ZNF25, ANKRD10, NUF2, C7orf25, CSRNP2, RCBTB2, BORA, HMG20B, API5, INTS3, ZSWIM1, AQP6, ACLY, BCAR1, SRC, KIF14, CFAP161, PALLD, HESX1, SEC31A,
NDUFV2, TM2D3, OSCP1, MIR9-1HG, CES4A, RRP36, ARG2, SKP2, HMCES, CFAP58, IL1RAP, OVOL2, HARS1, CHD1L, PPP4R1, COMMD8, CPEB3, UBQLN1, VMA12, SPPL2B, WDR59, RCC2, TTC23L, RELT, LGALS3,
GABARAPL2, ASB5, TBCEL, GBP4, GPR132, KRABD2, ZAR1L, PRELID3B, CPEB1, CYP24A1, IL13, CCDC9, TMEM102, ZNF562, YTHDF1, WDR45, RRP15, XRCC4, GPS1, CZIB, RPL15, MZT2A, PTDSS2, TAFA2, GNA13,
WDR55, PDLIM7, TEAD2, PRKAG2, NFKBIB, RP9, SREK1, PHF8, SCAMP1, CRNKL1, ZNF616, PTBP2, PSTK, ZNF236, ARL4A, SH2D5, XK, HAUS8, HMGN1, SIPA1L3, ARHGAP1, TLE2, MCM7, LIX1L, SYTL3,
TLE6, MYCBP2, RFESD, MED8, HDAC1, PRADC1, COQ8B, PRELID1, SH3YL1, RDH11, UBE2W, ANKRD33B, RUSC2, INCA1, STIMATE-MUSTN1, PPHLN1, JAKMIP2, ADGRA1, DIP2B, TRIB3, MYO18A, MACO1, PREB, ZSCAN31, CXCL3,
SARM1, ACTRT2, CSPG5, CFAP97, MANSC1, LRR1, SIGIRR, ADGRV1, TLK1, ANKRD7, EPHX2, OS9, WRN, ARMC9, HDAC10, MIS18BP1, PROSER3, NFYC, SAFB2, ANKRD6, CFAP300, DNAH8, RAPGEF5, C11orf65, PRR15L,
HABP4, ORC1, EDDM13, RPS16, SGCB, TMEM191C, LARGE1, RALY, GMPPA, ROPN1, BRAF, SLC38A1, EMP1, TOMM7, POLR2G, SIX2, SPTB, KMT2C, SBF2, RPL36AL, SDHAF3, METTL23, FAM131C, ZNF513, IWS1,
UXT, REXO4, GALNT11, RPL7L1, EMC4, UVSSA, WASF2, TIMM13, NUP133, HAUS4, PRMT8, WWC2, JRK, TRAF3, IRAK2, PTGDS, RPLP2, DET1, APAF1, STK11, ANAPC7, THOC1, CEP44, FTL, CDKL2,
VEGFA, WDHD1, MAP2, ROR2, EHD1, ARB2A, CPSF1, ATG101, PRPF19, BTC, GPATCH2, DUSP16, CCDC192, DPF2, ZNF529, FRMD4A, MAST2, CD47, CEP192, MEGF8, RNF38, COL18A1, AKT1S1, ZNF491, ADRA1A,
WDR54, RAP1GAP, C19orf53, COA5, PRTFDC1, KHDC4, SKIC2, KDM4B, ATOH8, PORCN, FAXDC2, TTC14, ABCG2, LYSMD4, TGOLN2, RWDD2A, BCORL1, GNA11, SLTM, SLC37A2, GSN, POLH, ZNF383, GNG2, FTH1,
ACAA1, GMPR, C2orf81, KAZN, SEC14L5, SH2D6, FICD, VPS16, C9orf40, WRAP53, NOP56, TTLL12, PEAR1, NEURL2, EMC3, PEDS1, KCNIP2, LRRFIP1, NKD1, MTDH, DIXDC1, SEMA6D, KLHL27, MYL12B, NXN,
DOK4, SLC7A11, ETS1, FKBP8, NEDD9, TMEM59L, POLR2J3, ZNF396, RAB40C, FHL3, HMGB3, ANK2, SETDB2, TSTD2, ACSS1, XPNPEP3, TM4SF19, ZNHIT3, RDH14, TMEM184C, DDX55, SLC17A5, OAZ2, DNPH1, ANKRD37,
MPST, ANTKMT, TWF1, SMYD5, TFAP2A, ADCK2, CUL4B, TAF2, DEDD, URM1, CHRNA1, EYA3, TSPAN5, SLC35A2, PPP1R1B, PRNT, CSPP1, NDUFA12, MARS2, LACTB2, PLVAP, CFP, TMEM229A, MRPL11, RGS16,
PKD2L2, PPP1R3E, ABI3BP, RTF1, MMACHC, CSRP2, LTB4R, KIF3B, TPGS2, ZNF184, URGCP, SWSAP1, EPS8L1, FBXO17, PIGK, ARHGAP10, NDUFAF6, ACOT9, AP5Z1, GLT8D1, KCNB2, SYNPO2L, MCTP1, IPO9, SLC26A6,
SLC7A1, PRDX5, GCHFR, HEXB, NHSL3, IFNLR1, LRRC26, SCOC, METAP1, AASDHPPT, FOXN2, ARPC4, MIF, PBX3, GSAP, MAPRE2, CBFA2T2, ALKBH5, SCFD2, IVNS1ABP, ENDOV, RANBP9, CORO2B, SPCS3, SMIM26,
WDR19, MTHFR, CAMSAP3, ARL2-SNX15, PTPN4, TUBGCP3, ATP4A, ZNF808, LONP1, WDR75, ZNF177, CDH23, RPL4, MKRN1, DAD1, IMP3, FAM111A, ROPN1L, SOCS1, LCOR, PRKACB, THOC5, SLC1A4, CTNNBIP1, PKN3,
TMPPE, ZCRB1, TLR1, MARVELD1, NKIRAS1, WNT7A, MTERF4, CDKL1, ZKSCAN1, DISP3, SLC39A6, LPCAT4, SLC41A1, ZNF569, CLIC1, BRME1, SLC39A13, TRDMT1, UBA2, SMIM36, SEC63, SNX8, BEX2, ZNF567, IMPA2,
PISD, GABPA, ASCC3, ARMC8, NOP14, PRDM11, ZNF778, EXO5, SCN3B, LIAT1, CCDC142, ZNF28, ABT1, WSB1, EIF2AK3, ACYP1, FBXL13, ATXN7, TMEM82, CDK1, CREM, CNKSR1, LUC7L2, XRN2, WDR76,
PICALM, NPDC1, DTX3, SESN2, STX10, SPPL2A, RPL39, SART3, SERTAD4, RNF10, LRFN2, WDFY1, YTHDC2, GOLGA3, CNN3, HOXD1, CD52, NARS2, SH3TC1, AKT2, NPRL2, HOXB13, S100A2, MGA, GSTO1,
SERINC2, PPP4R2, ZNF230, FAM218A, APBB2, EIF3D, CLIC2, ARL13B, DNAJB4, ZNF322, PDIA3, PIP5KL1, TESMIN, KDM5C, ZNF550, ITGB1, ST6GALNAC6, TDRP, RPRD1B, NEIL1, UCP3, ITGA4, ZNF287, SEC11A, MAP3K8,
SCGB1C2, DBN1, PIK3CB, KCTD9, ZNF195, SEZ6, EXOSC10, WDR25, FOXI3, GNPAT, IRF9, FRMD4B, CDCA2, PSMC1, ZKSCAN2, GTF2E2, PIK3IP1, LMO2, TMEM123, INO80, HERC5, SEPTIN10, WASHC5, KCNH6, ADAMTS1,
PPP1R16B, CACNA1S, TK2, SEMA3G, ZSCAN29, MAD2L2, SMURF1, LEMD2, ANKS1A, MDM4, RRM1, TEN1, RNFT2, TMEM14B, PRR5L, ATPAF2, NCOA1, POU3F2, CKLF, CCDC190, NR2F6, ZNF667, MRPL57, TOMM6, MYG1,
EEF1AKMT3, GMNC, DMTF1, ALOX5, LRRC63, TRARG1, POLR3C, PSME2, PRSS23, DPH7, LEFTY1, ITSN1, ZNRF1, GTF3C3, MYO5B, DHX9, USE1, WSCD1, GPR155, TIMMDC1, NSD2, C9orf72, QTMAN, NUP85, TMEM38A,
C17orf58, ARHGEF18, FNBP4, PLAU, DNAJC5, ZCCHC24, RBCK1, GRAMD1A, SLC44A3, EHBP1L1, ZNF552, GEMIN8, SLC16A6, ARFGEF1, AOC1, CIAO3, DUS3L, OR13G1, ATAD2B, ZNF799, INTS10, SSR3, SH3BP1, H2BC9, DCTPP1,
CCDC59, FAM13B, ZNF274, MTO1, IQCK, CLK4, MRPS17, MAP1B, DYRK4, MFSD1, PRKDC, BTG3, ZC3H6, MAFF, CCDC97, KCTD1, SERP1, TRIM4, ATOSB, ABCA3, ZMYND15, ENY2, DR1, EXPH5, PSMD1,
ENOPH1, MAP3K14, POLR2A, CEP295, SSU72, CPSF2, TTLL3, PARD6G, KLHL28, CA12, PRSS51, HDAC8, HSD17B7, TM9SF1, TIGD6, TNRC18, CNOT3, GNPTG, SPRED1, ZNF345, MAT2A, MARF1, NACC2, ZPBP, PPOX,
MED23, LIG4, MPP1, CDHR1, ABLIM2, IRF2BPL, COX20, CTSC, PRPF4, DAPK1, STAP2, DDX49, GRHL1, DYNLT5, TRAV17, TXNDC16, ANO8, MICAL1, CAV2, PRMT9, ZNF8, NAA38, MPZL3, NAGPA, STPG1,
PDLIM3, SANBR, NSUN2, RBM38, SMARCA2, STUB1, FA2H, FANCI, SFXN2, B4GALNT1, AP4M1, MANBAL, FCHSD2, ICAM4, RCAN1, TTC33, HM13, FGFR4, GPCPD1, C1orf167, FAM89A, ARL16, SYCE2, SH3BGRL3, NSMF,
LRRC41, FZD9, IL23A, NR0B2, FAHD1, NAGS, MOCS1, CTNNB1, PLP2, TPRKB, SCARA3, RGS14, SNX18, QTGAL, KCTD12, SLC52A3, IREB2, MAPKAP1, TAF6, LIN7C, IDH3B, STK38, PDE3B, DTD2, ETHE1,
PRKAB2, LAMB2, INTS1, GOLGA2, CFAP263, CYGB, CAND1, KRT86, CPNE5, TUBGCP6, PLEKHO2, TLCD3B, GFY, THEM6, UBE2Q2, ARCN1, ZSCAN26, MIXL1, TRAPPC6A, NLRC5, RBM12, TTC9B, NCAPG, CD274, TIGD5,
OSBP2, SLC25A12, AP1S1, GSTO2, KANK3, KIF2A, VDAC2, SLC9A5, CTBP1, PRKN, TRAPPC12, IFT56, NUDT4B, TJAP1, FBN2, MAN2A2, TIMM8A, RPL35A, RASIP1, COMTD1, ASAH2B, PALB2, C21orf58, ZNF670, DHX35,
RETREG3, REN, CLCNKA, USF1, OSBPL2, HSPD1, SPECC1L, CUEDC1, TSLIG3C, QSER1, IQGAP2, GET1, RPS7, TMEM143, EI24, CACNB4, VIM, IRS4, CLPTM1L, SBDS, GLS, TOR1AIP1, ROGDI, PSMA7, RUBCNL,
PIK3R2, TGIF2-RAB5IF, MORN5, LAMB3, FAM171A1, RHOBTB3, PRKAR1A, SLC4A1, SLC6A17, PEX26, RHOF, PSMC3IP, NR1D1, PLD6, ERBB2, SHC3, ADGRB2, IGF2, TPRA1, CR1L, PLA2G6, PIMREG, ZBTB48, GCC2, CEP70,
LRSAM1, GALK1, CDK8, AKNA, EVA1B, LCN12, PANO1, ZFP62, PLXNA2, POLE, USP11, ACVR1C, OLFML2B, MZT1, RAB11FIP4, STAMBPL1, SERPINB5, DYRK3, SCNN1G, RIPOR1, SLC15A3, TOB1, TRMT11, FANCL, WDSUB1,
CABLES2, FERMT3, IBTK, CDK2AP2, NIPA2, HIC1, GRB10, WDR43, SRM, DUS4L, RIGI, RGS10, ANKRD13A, RASA1, OSR2, DLK2, CSMD3, SELENOF, ERAL1, MAGI3, ZNF689, RAB3A, CACNA1G, CCT6A, TMEM170A,
DYNLT3, MDC1, ERBIN, RAD52, TRPV2, RPS6KA3, RIPK4, NFYB, ATXN2L, STAT1, RPS19BP1, COPS3, UBFD1, LARGE2, WDR44, NUP62, COL5A3, MAML3, MFSD2A, TP53TG5, LRRC8B, UTRN, PSMB2, AP1G1, CXorf38,
SNURF, KCNK12, ANKRD9, SARNP, GPT2, SEPTIN7, SH3GL1, ATP5MF, INAFM1, TBC1D22A, ALG13, EXTL2, SMARCD2, POLR3B, SON, RPL7A, PDCD10, NUDT3, CDA, CEBPZ, CCDC66, TAF1C, RRAS, GABRB3, OCIAD1,
ALYREF, KDM7A, SKIL, NR6A1, NXPH4, RSBN1L, ZFPL1, TSC22D4, PABIR3, MTHFD1L, SATB1, PNPLA6, APOC1, SURF4, XAB2, DNAJC1, PYGO2, C5orf34, ZZZ3, FBXO27, GEMIN6, CCDC7, KRI1, MSH6, SURF1,
C2orf68, ATG2A, ATP6V1D, ZRANB2, OTX1, PSPC1, MCRIP1, RPRML, NDRG2, SEC16A, TRAV13-1, UBE2V1, E2F7, PCDHAC1, OPHN1, CABP1, TIPE1, LRIG1, RHPN1, CDKN2D, MRPL40, TBL3, PRKD2, FAM171A2, UCKL1,
CCDC178, GFM1, HLCS, FSAF1, CYTH3, GTF2H3, SAP130, FOS, CWC27, C15orf40, CHRNB1, ZC3H12D, TRAV8-6, RAB12, ZNF443, FYRD1, VPS51, CPEB4, CPSF4L, RETREG2, DAXX, TPPP3, UNKL, QPCTL, MOCOS,
PANX1, DNAJA1, ZNF749, SMAD7, PPP1R2, ZBTB18, SKAP1, TNNT3, FCF1, UBE2Q1, AQP11, MT1F, ITLN1, ABCD4, TRIM40, ACBD7, LYPD1, NTHL1, RAD51C, RBM14, YBX3, CTDP1, P2RY2, MTAP, MRPL10,
CHRND, CLCN2, HGSNAT, KDM5B, TMEM161A, SELENOO, PRAM1, TFEB, P4HTM, PRG2, ZSCAN30, BAG6, WBP4, LGALS1, PRSS35, TMEM141, KIFAP3, MRPL38, ACER3, PHF1, SYAP1, MSX1, ASNS, GFI1B, MYL4,
SVBP, DOLPP1, HIKESHI, SKAP2, SBF1, TOB2, TWSG1, STX11, CDK20, SUCO, RILPL2, STXBP5L, ANKRD63, IQCH, MYO15A, IP6K2, AGFG2, TRMT112, POFUT3, CALM2, ATP7B, SLC28A3, ZNF599, PEX1, ITPR3,
SCAMP2, PMF1, KREMEN2, CRTAP, SH3BGR, PLEKHH3, SGSM2, CDKL5, FAM185A, FAM47E, TIMM50, SRR, CREB3, FGF19, IL15, PDCL3, NFIC, ELP3, RFWD3, DPY30, VAX2, NADK, CA11, GALT, DNAI1,
TMEM160, MYO7A, LMNB1, DNAI7, DDIAS, NCAPD2, ZNF629, CLINT1, NUDT8, SSTR5, RAF1, EIF1AD, MRPL17, RAPGEF1, NFATC1, TCEA1, POLR2I, SLC22A23, ZFP28, NANOS3, DBP, SUCLA2, ST20, IGSF8, PPEF1,
MAEA, PDCD4, GPSM1, GARIN5A, TDH, MAX, ROCK2, LTA4H, PIGN, CCDC159, UBE2D3, TMEM254, SUGCT, DCAF10, EIF4EBP1, NOL8, FAM89B, FZD2, DGCR2, BCKDHA, GNL3, ESD, CCDC6, BEND7, MRPL18,
POLR3E, HOXC13, CHD8, PRKAR2A, ZDHHC12, RAPGEF3, SDCBP, VANGL2, ACTMAP, LMAN2L, DCLRE1A, SNX7, FASTKD1, HNRNPR, KLK15, ZNF527, PRCP, VKORC1, ATP6V0D1, SAXO5, LRRC38, FZD8, HNRNPUL2, FHDC1, NOX5,
CRELD2, METTL2B, NR2C2AP, GPD2, EPHX1, DCAF6, RFXANK, MRPL30, KLK7, NAAA, GGCT, MTERF1, FOXA1, ZNF646, GBA2, OTUB2, UBQLN2, EVA1C, AKR1A1, GTF2H4, ADPRS, PPP2R5A, DCP2, ACOT13, ZNF75A,
DDIT3, SOAT1, NRBP2, TRIP13, KRTCAP3, PRDX6, CBX3, ALOX12, LZIC, ATF7IP2, SOCS2, PIH1D2, RACGAP1, SNTG2, CCDC110, PDCD11, ANKRD18A, CLCN7, CFAP74, TMBIM1, MT-ND4, TNNI2, FUT8, FASTKD5, IER5,
CRISPLD2, SOS1, PARP8, ADAM9, PPP2R3C, SLC35F5, ZNF670-ZNF695, HEXIM1, MRPL49, BTF3, GCKR, PLCH2, CAMK2D, GANC, ZNF860, RNPEPL1, RETSAT, USP24, DMGDH, CATSPER1, COPS2, DIP2C, MACIR, TMEM54, MAD1L1,
GFER, SFN, AHSA2P, TPM1, DNAJB1, CTU1, DLL1, ITGB1BP1, AOPEP, NDUFS2, LNPEP, NEK8, TAF1B, PPIG, PRR14, PTPN13, ASTE1, CYB5A, NEK7, VMA22, AP3S1, PMPCA, ESAM, FUS, NEIL2,
NINL, TMEM187, PAXX, SCPEP1, PTCD3, C11orf68, CREB3L4, NOTUM, PAQR9, TCTN1, PSMG4, PTMS, SMIM22, MEI1, GEMIN2, CCNG2, CHPF2, TMEM86B, HMGB2, SF3A2, HEXA, TBC1D19, ARHGEF10, ARHGEF40, SULT6B1,
LRIG2, CDPF1, DENND6A, SLC30A4, FRMD1, GJC3, ADD2, FBXO31, MTA3, GLMP, SLC9B2, ZBTB40, CCDC15, CXCL5, TGFB1, CLN5, PFDN4, HDAC2, ZNF701, ANO9, SS18L1, CRYZ, CAPN2, RYBP, GNPDA2,
DHX29, TRAF4, OCEL1, JAG1, NEURL4, KIAA1191, PYROXD2, C18orf54, CENPA, LAT, RTL6, RHBDD3, STAT3, SH3PXD2A, RHOT2, HNRNPF, RNPEP, PTK7, OLFML2A, HEMGN, C1orf53, NINJ1, SYNCRIP, CCNE2, STOML2,
KLHDC9, HNRNPUL1, HOOK2, PHPT1, PTGER3, TCAP, DMRTC2, ALG10, HUS1, CGGBP1, EPHB3, HHATL, CENPU, DCTN5, FBXO10, MUL1, CASP6, KLLN, FOXO4, ATP6V1F, UCN2, ALG1, PNKP, MAZ, ADARB1,
SRRM1, PKN1, MISFA, JDP2, REEP2, METTL8, BLTP2, TMEM129, CMTM4, RELL2, SLC71A2, HNRNPA3, RFC2, TBX1, IFI6, KAT6A, CFAP77, MAPT, HOXD11, TMEM121B, LIN9, ZWILCH, FBXW2, C22orf31, CENATAC,
MCM9, SPAG1, DDX39A, PPP1R16A, H2AC11, RUSC1, FMC1, FAM184A, TTPAL, XPO7, WAC, HMGN2, PLAAT5, CDCA4, MACROH2A1, GNB1, SAXO6, RSF1, PCK1, HMGCR, SMG1, GPR39, ZCCHC2, DCAF13, ADGRE3,
HYKK, NDUFAF3, CLN3, CEP83, HIPK2, DZIP1L, UBE2R2, FRS3, SPATA2, SNX2, TSLIG3B, ZNF260, PKN2, ASPHD1, ADCY7, GATA6, MEIS2, UBLCP1, VSIG10, FOXS1, SAP30BP, ZCCHC10, KCNJ14, ARMC1, KHNYN,
SERTAD1, RSAD2, ASPSCR1, PRAP1, C22orf23, ZNF473, CPSF3, BTRC, PWP1, TERF2, ACD, RAB5C, INF2, PDLIM5, PRDM13, ATE1, NOL3, PRRC2B, ALDH1B1, NRP1, ARPC5L, LNX2, H2AC7, GRIN1, LBX2,
POLE4, ZNF878, CBX8, ZNF335, VDR, SCRT1, C19orf38, MYO1C, SLC35D4, PTPRG, EIF2S1, CDK13, ZC3HAV1, ATG16L2, SLC40A1, GAB3, ITGB2, METTL25, NEK11, ANAPC4, ACHE, CYBRD1, GNAZ, SNRPA1, NPHP1,
DGKD, LRRC3, ACSS2, PIGL, SLC4A2, TRIT1, AQR, CALD1, NDC1, TCF25, PSPH, AP3D1, TRIM21, MSH5, ANXA1, GRK3, STOM, TSLIG3A, TPH2, SPOPL, OTUD7A, ALG5, MVD, CEP68, PLEKHG1,
ADIRF, CREBL2, NPC2, STIP1, CLVS2, RLF, SYNJ1, SVOPL, POP7, AP2B1, HBD, HEMK2, ZNF768, GET3, ANKRD50, GOLIM4, ZNF251, FAM53A, EPHB1, PSMD7, ZNF543, PIM3, IDE, IER2, ZNF684,
ARRB1, GOLT1B, C12orf43, PIGX, NAA20, BCL2L2, CMTR1, PPFIA1, CHRNA5, PBXIP1, LOXL3, HACE1, RBPJ, KIAA0930, CNPY2, ANGPTL4, ZMAT3, WDPCP, DIRAS1, SLC25A29, MELK, CEP290, SMAD2, APOLD1, SAXO4,
ACO1, SNRNP48, DPCD, MIA2, MICOS10, LMBR1, FAF2, DDIT4, PLPBP, TXNDC5, CDAN1, CTNNA2, RABGAP1L, CPZ, EIF4E, SKIDA1, CAPN8, RBFOX3, MNS1, RPL5, TRIP10, TLN1, PLCB2, POLA1, PPP2R2D,
HGFAC, PSMA1, TRABD, ACTR6, MLH3, VDAC1, DPAGT1, NT5DC3, NAPA, ATAD1, TMEM242, DMXL1, FAM199X, NME1, POR, ADD3, APOBR, TSPYL2, DPY19L2, SLAIN2, FASTKD4, IRF1, ODAD4, TEX38, STXBP2,
QNG1, SNRPD1, PIP4K2A, SRRD, PAXBP1, CREG1, DNHD1, NAA15, GSTP1, DYRK1A, AGPAT5, CDC14A, ATAD3B, RRS1, KCNJ6, SLC23A1, ALG6, TACC3, PANK1, HDAC11, LCN10, ZNF525, GTF3C5, NRG2, DDX39B,
LDHB, GALNT4, WDR27, ITGA3, TRIP11, NOP58, UTP4, IFT46, ZNF134, MAGI2, CNGA4, TTC38, PAK2, S100A13, CCNI2, SLC10A4, MRPS15, SPAG5, FAM20B, ITGB4, CYREN, PRR3, DCAF8, MROH1, RIOX2,
CCDC125, RASSF4, CCDC27, TXN2, ARHGAP45, CFAP298, ZNF674, FUNDC1, ARV1, SLC61A1, RNF126, GSE1, MLF2, COQ2, ARMH4, MAST3, SCYL3, PABPC3, VWA5B2, RPL32, CLSTN3, TMEM222, SF3A3, ZEB1, B4GALT7,
TSN, BCKDK, DBX2, AHCTF1, ZCCHC7, PRP4K, CHAF1A, IMPDH1, UNC119, TMEM42, PGRMC1, NEBL, RSL1D1, R3HDM1, ZNF621, CDC7, MIF4GD, RGMA, TNFSF9, NUDT4, S100Z, KCTD19, SRSF3, IGHV7-81, COX7B,
TTLL11, SEPHS1, C6orf132, NMRK2, NUP107, RUNDC3A, PDE4C, RAD54L, ZC3H10, ACTN4, PA2G4, OSBPL11, GLB1, DNAAF11, BNIP3L, ADM2, ELOVL2, GREB1L, AIDA, COX18, DDB1, SHFL, MPC1, CCND1, CNP,
S100A10, FITM2, TUBG2, TGIF1, ACP1, FAABTP, HAPLN1, ZC2HC1A, PTGR2, MFNG, ZNF326, PACSIN2, DUT, RPL22L1, GNS, LRRC27, AFF1, UTP14A, NXF1, HSPA5, MEMO1, CHMP2A, MARCHF4, SRP19, IPO4,
CYB561D1, MTARC1, HEMK1, RFX6, SERGEF, SRPRA, SBNO2, SAPCD2, KCNT1, DPPA2, GEMIN7, TCIRG1, AGAP2, TPRG1L, ATP1B3, CCNL1, TPT1, ISOC1, NFE2L2, PDHX, PKP3, PMVK, ABCA4, WDR70, ADAM19,
BPGM, TBC1D16, BMF, TBC1D23, POPDC1, PLEKHA4, ERMP1, PLK3, ARMCX3, SH3GLB2, H2BC21, MATCAP1, TPRN, POF1B, MAN1A2, GAA, UBXN2B, ZNF846, PPP1CC, OSBPL6, HID1, CBX7, NPLOC4, ETFA, MGAT5,
TRMT2A, ZNF888, AMDHD2, LRRC42, TEX48, AP5B1, CYP2R1, TRMT61A, AIFM1, VCPKMT, ZNF708, MTA2, CASTOR1, ADGRF3, ALDOA, SLC25A3, RASGEF1A, DLGAP4, KCNG3, FAM120A, AGRN, LOC645967, CAPN11, TGS1, TMEM53,
BIN1, ABHD8, PHACTR4, MED6, AMPH, SLC39A4, COMMD1, RAD9B, GRK4, YJU2B, NEK5, RSPRY1, MTIF3, RAB9A, SPTBN4, CLNS1A, CD99L2, JMJD6, LTN1, WFDC3, ANKS3, SMARCD1, ZFP1, FEM1B, INPP5J,
CITED4, MAP3K3, ELP1, VAMP8, CLN8, BTBD6, RLIG1, SLC2A4RG, NSFL1C, BASP1, UBE2F-SCLY, ARPC1A, DXO, PPP1R1A, DNM3, MAPK8IP2, CHURC1-FNTB, DSCC1, RPRM, ALKBH7, TMX2, TMEM87A, CEP55, ANKRD26, APBB1IP,
MEAK7, P2RY6, MIR1915HG, BCL6, PSIP1, LGMN, RCN1, ASCC2, TFPT, DKC1, ZNF320, DUSP5, SETD9, CDYL, RAD51D, UBE3A, SPPL3, KLK10, ALS2, SLC25A36, ACER2, ZBTB32, LAMC3, KCNK7, GTF3C4,
PPTC7, NAA60, RPS27L, MRPS5, AMFR, MTRES1, SPACA5, GRPEL1, VPS72, TMEM200B, NR1H3, RPL24, DIO1, NUDT6, HMOX2, NEK1, ENSA, TSNAX, NEURL1B, ALG2, MTRR, PJVK, BNIP3, GPATCH8, UBL4A,
DAB1, IFIH1, JPT1, H3C15, CKS1B, PHC3, VSIG10L, CLEC16A, PIK3C2B, CERK, NUDT19, SLC25A14, RAN, DCXR, TMEM268, NTAN1, CATSPERE, KIAA0319L, ZNF654, PRUNE1, MRPL36, PDZD7, ACTN2, SUDS3, CEP78,
KDELR3, SP4, ELL, NMD3, TRAJ6, PTTG1IP, NRIP3, ANKS6, PPP1R21, MTX1, HJURP, C1orf216, STK10, SLC43A2, RNF122, ERI1, RCAN3, HAT1, MRPL55, ENTPD8, LPAR5, SMPD4, EIF2A, USH1G, MED21,
CCDC18, MIDEAS, KCTD13, MMGT1, ANK1, FBXL9P, FHIP1A, ABCC11, ATP6AP2, METTL9, FKTN, ADCK1, BCL2L13, AMN, THAP11, ZDHHC3, SLC16A12, CHRNE, ZNF775, NFX1, ZNF581, DNM1L, ESYT2, SNRPD3, USP30,
TMEM161B, AQP3, PURA, NAMPT, WIPI1, CHRM1, ACAT1, GLI4, TXNL4A, BANF1, CIC, ICE2, POLD4, COLGALT1, GPATCH4, GLI1, USP22, TMEM167B, ASXL1, ATXN3, CRAT, RPP21, EMX1, SIK3, KLC4,
TELO2, MRPL24, ZFAND2B, CTNS, CDKN1A, MEOX1, LCP1, STAT2, SECISBP2L, LAMB1, CEP152, COQ6, PSTPIP1, XRRA1, TPBG, NKAIN2, KRT7, ITPK1, FBH1, FAM178B, DNM1, ZKSCAN8, GALM, ZSCAN12, FBXO43,
MANBA, EFHD1, CORO2A, CDC123, GLB1L, KYAT3, NEK2, ETFBKMT, CACNG4, C17orf113, PPME1, NRTN, FBXL6, CAMTA1, ALPL, TRPM4, CIAO2A, CCNYL1, DDHD1, NPTX2, ARRDC1, ZNF565, RERE, KLHL18, CALR3,
KAT8, CHTF8, NAA30, ZNHIT6, BAIAP3, TFIP11, LTBP2, MID2, GMDS, TRAPPC5, ELAVL3, PFKP, FBXO2, ZFAND3, SSNA1, ZNF610, RNF41, PNPLA4, MAP2K1, POLDIP3, DHRS12, ASB6, EFHB, DCLK2, FGD4,
LAMTOR2, INTS14, DUSP28, CRYL1, SLC66A3, RAB8B, MED26, LRRC23, DONSON, EID2B, BCL2L12, HR, METTL17, KLHDC8B, LSM3, EEF2K, DYNC1I1, MAPK7, PTPRH, ANO10, GRSF1, SMG7, VPS4A, MDN1, HPCAL4,
NDUFS5, RAC3, ACACA, AMMECR1L, PRR34, PROSER1, CPT1C, ACSF3, ACAT2, TTF1, USP28, MBD6, RIMKLB, INVS, IER3, PILRA, CDK17, SCO1, SYDE2, POLRMT, HLA-DPB1, MAPK1IP1L, ZNF710, NUDCD1, DPY19L3,
CTTNBP2NL, NR2E1, COL21A1, PBX1, HMGCS1, EPCAM, BBS9, PEX5, PGBD5, ZNF337, INKA1, HSP90AA1, SLC1A7, NAGA, ENPP3, MROH8, ERLIN2, CMAS, NOTCH2NLA, CPEB2, SH2B3, SFPQ, HSD11B2, ARMC2, CACNB3,
CALM3, RPS6KB2, PRKAR1B, GSTZ1, YEATS2, RAB3D, YPEL2, ARHGAP12, CACUL1, ASS1, PLEC, ZNF843, FAF1, PRKCG, IQUB, ARHGAP40, ZNF746, RBM18, PSMD12, CCDC174, TMEM63B, MFF, KMT5A, SAMD4B, SLC39A3
